# Infantile inflammatory bowel disease with neurological involvement

Organism: Homo sapiens
Source: Orphanet rare diseases and associated genes

A rare genetic disease characterized by infantile onset of severe inflammatory bowel disease manifesting with bloody diarrhea and failure to thrive, and central nervous system disease with global developmental delay and regression, impaired speech, hypotonia, hyperreflexia, and epilepsy. Brain imaging shows global cerebral atrophy, thin corpus callosum, delayed myelination, and posterior leukoencephalopathy. Cases with recurrent infections and impaired T-cell responses to stimulation, as well as decreased T-cell subsets, have been reported.

Associated genes (1):
- TGFB1 (transforming growth factor beta 1): disease-causing germline mutation(s) (loss of function), PMID:29483653

Identifier: ORPHA:565788
Parent terms: is a Immune dysregulation with inflammatory bowel disease; is a Rare syndromic intellectual disability without multiple congenital anomalies/dysmorphic syndrome; is a Immune dysregulation disease with immunodeficiency
